mitochondrial tRNA wobble uridine modification
Homo sapiens, Gene Ontology annotations

The process in which a uridine in position 34 of a mitochondrial tRNA is post-transcriptionally modified.

Identifier: GO:0070899
Parent terms: is a tRNA wobble uridine modification; is a mitochondrial tRNA modification
Child terms with annotated genes: mitochondrial tRNA wobble position uridine thiolation (1)
Aspect: biological process
Evidence codes: IBA biological aspect of ancestor; IEA electronic annotation; IMP mutant phenotype

Genes annotated directly (2):
- GTPBP3 (GTP binding protein 3, mitochondrial): involved in, IMP PMID:29390138
- MTO1 (mitochondrial tRNA translation optimization 1): involved in, IMP PMID:29390138; IBA; IEA

Further genes annotated to more specific terms (1):
- TRMU (tRNA mitochondrial 2-thiouridylase)
